GO term: mitochondrial ATP transmembrane transport
Species: Arabidopsis thaliana
Database: Gene Ontology annotations
Description: The process in which ATP is transported across a mitochondrial membrane, into or out of the mitochondrion.
Identifier: GO:1990544
Parent terms: is a ATP transport; is a purine-containing compound transmembrane transport; is a nucleotide transmembrane transport
Aspect: biological process
Evidence codes: IBA biological aspect of ancestor; IEA electronic annotation

Genes annotated directly: involved in, IEA; IBA (5):
- AAC3 (ADP/ATP carrier 3)
- PM-ANT (Mitochondrial substrate carrier family protein)
- AAC2 (ADP/ATP carrier 2)
- AAC1 (ADP/ATP carrier 1)
- ER-ANT1 (endoplasmic reticulum-adenine nucleotide transporter 1)
